GO term: protein localization to CENP-A containing chromatin
Species: Saccharomyces cerevisiae S288C
Database: Gene Ontology annotations
Description: Any process in which a protein is transported to, or maintained at, CENP-A containing chromatin.
Identifier: GO:0061644
Parent terms: is a protein localization to chromatin; is a protein localization to chromosome, centromeric region
Aspect: biological process
Evidence codes: IMP mutant phenotype

Genes annotated directly (1):
- CSE4 (centromeric DNA-binding histone H3-like protein CSE4): involved in, IMP (happens during mitotic G2 phase; happens during mitotic M phase; has input SGO1) PMID:28980861
